GO term: regulation of lamellipodium assembly
Species: Gallus gallus
Database: Gene Ontology annotations
Description: Any process that modulates the rate, frequency or extent of the formation of a lamellipodium, a thin sheetlike extension of the surface of a migrating cell.
Identifier: GO:0010591
Parent terms: is a regulation of plasma membrane bounded cell projection assembly; is a regulation of lamellipodium organization
Regulates: regulates lamellipodium assembly
Child terms with annotated genes: positive regulation of lamellipodium assembly (11); negative regulation of lamellipodium assembly (2)
Aspect: biological process
Evidence codes: IBA biological aspect of ancestor; IEA electronic annotation

Genes annotated directly (1):
- TWF2 (twinfilin actin binding protein 2): involved in, IBA

Genes annotated directly: involved in, IEA (5):
- CDC42 (cell division cycle 42)
- DMTN (dematin actin binding protein)
- EPHA2 (EPH receptor A2)
- FER (fer (fps/fes related) tyrosine kinase)
- RAC1 (ras-related C3 botulinum toxin substrate 1 (rho family, small GTP binding protein Rac1))

Further genes annotated to more specific terms (11):
- ABI3 (ABI family member 3)
- ARPC2 (actin related protein 2/3 complex subunit 2)
- CYFIP1 (cytoplasmic FMR1 interacting protein 1)
- MSTN (myostatin)
- NCKAP1 (NCK associated protein 1)
- PIK3R1 (phosphoinositide-3-kinase regulatory subunit 1)
- PLCE1 (phospholipase C epsilon 1)
- RAC2 (ras-related C3 botulinum toxin substrate 2 (rho family, small GTP binding protein Rac2))
- RLTPR (RGD motif, leucine rich repeats, tropomodulin domain and proline-rich containing)
- SLIT2 (slit guidance ligand 2)
- WASF2 (WAS protein family member 2)
